# receptor-mediated endocytosis

Organism: Xenopus laevis
Source: Gene Ontology annotations
Aspect: biological process
Evidence codes: IEA electronic annotation

An endocytosis process in which cell surface receptors ensure specificity of transport. A specific receptor on the cell surface binds tightly to the extracellular macromolecule (the ligand) that it recognizes; the plasma-membrane region containing the receptor-ligand complex then undergoes endocytosis, forming a transport vesicle containing the receptor-ligand complex and excluding most other plasma-membrane proteins. Receptor-mediated endocytosis generally occurs via clathrin-coated pits and vesicles.

Genes annotated directly: acts upstream of or within, IEA (7):
hip1.S hip1r.L hip1r.S lrp1.L lrp1.S lrp2.L lyve1.L

Further genes annotated to more specific terms (15):
ap2a1.L, ap2a2.L, ap2s1.L, dnajc6.L, dnajc6.S, lmbrd1.L, picalm.L, picalm.S, picalml.S, sgip1.L, sgip1.S, snap91.L, snap91.S, tfrc.L, tfrc.S

Identifier: GO:0006898
Synonyms: receptor mediated endocytosis
Parent terms: is a endocytosis; is a vesicle-mediated transport
Child terms with annotated genes: receptor internalization (3); clathrin-dependent endocytosis (12)
